Set: PMC5343289 F2
Species: Homo sapiens
Database: Enrichr library PFOCR Pathways 2023
Study: PMC5343289
Set type: genes read from a pathway figure of a published paper
Resource: https://pfocr.wikipathways.org/

Genes (13):
ATG16L1 CGAS IFNG JAK1 JAK2 MAVS MYD88 NLRP3 NLRX1 STAT3 TBK1 TUFM ULK1
